Organism: Schizosaccharomyces pombe
Source: PomBase single-locus phenotype annotations

Genes whose perturbation gives this phenotype (6):
- dni1 (tetraspan protein, claudin Dni1): dni1-deltaCT (partial_amino_acid_deletion, Not assayed or wild type, microscopy) PMID:29134248
- end4 (clathrin adaptor End4): end4delta (deletion, microscopy) PMID:29134248
- map3 (pheromone M-factor receptor Map3): map3-dn9 (partial_amino_acid_deletion, Not assayed or wild type, microscopy) PMID:27798845
- rgs1 (G-protein-signaling regulator Rgs1): rgs1delta (deletion, microscopy) PMID:27798845
- myo52 (myosin type V): myo52delta (deletion, microscopy) PMID:29134248
- fus1 (formin Fus1): fus1delta (deletion, microscopy) PMID:29134248; fus1delta (deletion, microscopy) PMID:27798845

Phenotype: decreased protein localization to shmoo tip membrane, with protein distributed in plasma membrane
A cell phenotype in which the localization of a protein to the plasma membrane at the tip of a shmoo, or mating projection, is decreased, and some of the protein is instead detected distributed over a greater area of the plasma membrane than normal.
Identifier: FYPO:0006589
Synonyms: decreased protein localisation to mating projection tip membrane, with protein distributed in plasma membrane; decreased protein localization to mating projection tip membrane, with protein distributed in plasma membrane; decreased protein localization to plasma membrane at shmoo tip, with protein distributed in plasma membrane; decreased protein localization to shmoo membrane fusion domain, with protein distributed in plasma membrane
Parent terms: is a decreased protein localization to shmoo tip membrane
